Aortic Aneurysm
Homo sapiens, Enrichr library DisGeNET

Set type: genes associated with a disease
Resource: https://www.disgenet.org

Genes (95):
- GAPDH (glyceraldehyde-3-phosphate dehydrogenase)
- MMP3 (matrix metallopeptidase 3)
- SPATC1L (spermatogenesis and centriole associated 1 like)
- SLC2A11 (solute carrier family 2 member 11)
- KLF4 (KLF transcription factor 4)
- CDKN2B (cyclin dependent kinase inhibitor 2B)
- TNFRSF11B (TNF receptor superfamily member 11b)
- EDN1 (endothelin 1)
- LGALS3 (galectin 3)
- TAB2 (TGF-beta activated kinase 1 (MAP3K7) binding protein 2)
- APP (amyloid beta precursor protein)
- AKT2 (AKT serine/threonine kinase 2)
- FOXO4 (forkhead box O4)
- TSC2 (TSC complex subunit 2)
- CTSS (cathepsin S)
- FLNB (filamin B)
- SKI (SKI proto-oncogene)
- MIR29B2 (microRNA 29b-2)
- RNASE13 (ribonuclease A family member 13 (inactive))
- AIM2 (absent in melanoma 2)
- CCL2 (C-C motif chemokine ligand 2)
- COL5A2 (collagen type V alpha 2 chain)
- ACTA2 (actin alpha 2, smooth muscle)
- GAA (alpha glucosidase)
- SLC2A10 (solute carrier family 2 member 10)
- AGTR1 (angiotensin II receptor type 1)
- ANGPT2 (angiopoietin 2)
- IL13 (interleukin 13)
- ELN (elastin)
- MMP17 (matrix metallopeptidase 17)
- APOE (apolipoprotein E)
- TGFB2 (transforming growth factor beta 2)
- MYH11 (myosin heavy chain 11)
- LEP (leptin)
- HGD (homogentisate 1,2-dioxygenase)
- THBS1 (thrombospondin 1)
- RGS1 (regulator of G protein signaling 1)
- AAAS (aladin WD repeat nucleoporin)
- C12orf57 (chromosome 12 open reading frame 57)
- ARIH1 (ariadne RBR E3 ubiquitin protein ligase 1)
- COL3A1 (collagen type III alpha 1 chain)
- CD68 (CD68 molecule)
- CTSK (cathepsin K)
- CDH5 (cadherin 5)
- COMP (cartilage oligomeric matrix protein)
- TSPYL2 (TSPY like 2)
- FCGRT (Fc gamma receptor and transporter)
- ACE (angiotensin I converting enzyme)
- STAT3 (signal transducer and activator of transcription 3)
- AGT (angiotensinogen)
- ANGPTL2 (angiopoietin like 2)
- TGFB1 (transforming growth factor beta 1)
- MYLK (myosin light chain kinase)
- NOTCH1 (notch receptor 1)
- MIP (major intrinsic protein of lens fiber)
- HP (haptoglobin)
- ALOX5 (arachidonate 5-lipoxygenase)
- IS1 (Adolescent idiopathic scoliosis)
- IL6 (interleukin 6)
- IFNG (interferon gamma)
- KLF15 (KLF transcription factor 15)
- NKX2-5 (NK2 homeobox 5)
- AOC3 (amine oxidase copper containing 3)
- SPP1 (secreted phosphoprotein 1)
- SERPINE1 (serpin family E member 1)
- IL23A (interleukin 23 subunit alpha)
- TNC (tenascin C)
- RTN4 (reticulon 4)
- VPS51 (VPS51 subunit of GARP complex)
- MIR145 (microRNA 145)
- EFEMP2 (EGF-like fibulin extracellular matrix protein 2)
- SMAD3 (SMAD family member 3)
- MMP9 (matrix metallopeptidase 9)
- RNU6-2 (RNA, U6 small nuclear 2)
- MMP2 (matrix metallopeptidase 2)
- SMAD4 (SMAD family member 4)
- RETN (resistin)
- COL1A1 (collagen type I alpha 1 chain)
- AAT1 (Aortic aneurysm, familial thoracic 1)
- FBN1 (fibrillin 1)
- LTB4R (leukotriene B4 receptor)
- TGFBR2 (transforming growth factor beta receptor 2)
- XBP1 (X-box binding protein 1)
- PDPN (podoplanin)
- ADAMTS7 (ADAM metallopeptidase with thrombospondin type 1 motif 7)
- TLR4 (toll like receptor 4)
- SMAD2 (SMAD family member 2)
- VEGFA (vascular endothelial growth factor A)
- TGFBR1 (transforming growth factor beta receptor 1)
- CCL3 (C-C motif chemokine ligand 3)
- FBLN5 (fibulin 5)
- S100A12 (S100 calcium binding protein A12)
- AAA1 (aortic aneurysm, familial abdominal 1)
- MIR29B1 (microRNA 29b-1)
- COL5A1 (collagen type V alpha 1 chain)
